Organism: Xenopus tropicalis
Source: Gene Ontology annotations
Aspect: molecular function
Evidence codes: IBA biological aspect of ancestor; IEA electronic annotation

Genes annotated directly (1):
- phactr4: enables, IEA

Genes annotated directly: enables, IBA (7):
ppp4r3a, ppp4r3b, ppp2r5c, ppp2r5a, ppp2r5e, ppp2r5b, tiprl

Further genes annotated to more specific terms (1):
ptpa

GO term: protein phosphatase activator activity
Binds to and increases the activity of a protein phosphatase.
Identifier: GO:0072542
Parent terms: is a phosphatase activator activity; is a protein phosphatase regulator activity
Child terms with annotated genes: protein tyrosine phosphatase activator activity (1)
